Abnormal Cell Cytoskeleton Morphology MP:0020378
Mus musculus, Enrichr library MGI Mammalian Phenotype Level 4 2024

Set type: genes associated with a phenotype
Resource: http://www.informatics.jax.org/

Genes (11):
- Pkp2 (plakophilin 2)
- Gpsm2 (G-protein signalling modulator 2 (AGS3-like, C. elegans))
- Cav1 (caveolin 1, caveolae protein)
- Cryba1 (crystallin, beta A1)
- Bfsp2 (beaded filament structural protein 2, phakinin)
- Golga2 (golgin A2)
- Rab18 (RAB18, member RAS oncogene family)
- Ar (androgen receptor)
- Pla2g6 (phospholipase A2, group VI)
- Katnb1 (katanin p80 (WD40-containing) subunit B 1)
- Ighmbp2 (immunoglobulin mu DNA binding protein 2)
